Organism: Homo sapiens
Source: RegNetwork

Targets (19):
DIO2, E2F1, EP300, ID2, NCAM1, NKX2-1, RXRA, RXRB, RXRG, SLC3A1, SLC5A5, SMAD3, TG, THPO, TP53, TPO, TSHR, WBP2, WT1

Regulator: PAX8 (paired box 8)
